MKNK2 (Homo sapiens): relations recorded in MSigDB transcription factor motif sets

MKNK2 has its expression controlled by ATF2; ATF3; CEBPA; GTF3A; HLF; MAZ; NFIL3; PAX4; TCF12; TFAP2A; TFAP2C.